# resistant to protein aggregation induced paralysis

Organism: Caenorhabditis elegans
Source: WormBase phenotype annotations

Animals fail to respond to the aggregation of proteins that elicits a paralysis response in control animals.

Genes whose perturbation gives this phenotype (29):
- csn-5 (COP9 signalosome complex subunit 5): (RNAi) WBPaper00033115
- K11D2.1 (RCC1 domain-containing protein 1): (RNAi) WBPaper00033115
- amph-1 (Amphiphysin): (RNAi) WBPaper00050850
- csn-4 (COP9 signalosome complex subunit 4): (RNAi) WBPaper00033115
- cul-6 (Cullin-6): (RNAi) WBPaper00033115
- C18B12.4 (RING-type domain-containing protein): (RNAi) WBPaper00033115
- C30F2.2 (RING-type domain-containing protein): (RNAi) WBPaper00033115
- rft-2 (Riboflavin transporter;Riboflavin transporter rft-2): (RNAi) WBPaper00033115
- egrh-1 (Early growth response factor homolog 1): (RNAi) WBPaper00050850
- Y47D7A.13 (Prion-like-(Q/N-rich)-domain-bearing protein): (RNAi) WBPaper00033115
- etc-1 (E3 ubiquitin-protein ligase etc-1): (RNAi) WBPaper00033115
- agef-1 (SEC7 domain-containing protein): (RNAi) WBPaper00033115
- egl-9 (Hypoxia-inducible factor prolyl hydroxylase): (RNAi) WBPaper00033115
- vhl-1 (von Hippel-Lindau tumor suppressor homolog): (RNAi) WBPaper00033115
- Y59A8A.8 (SAM-dependent methyltransferase): (RNAi) WBPaper00033115
- C10E2.2 (F-box domain-containing protein): (RNAi) WBPaper00033115
- nuo-2 (NADH dehydrogenase): (RNAi) WBPaper00050850
- rft-1 (Riboflavin transporter rft-1): (RNAi) WBPaper00033115
- trx-1 (Thioredoxin-1): (RNAi) WBPaper00042360
- arc-1 (E3 ubiquitin-protein ligase arc-1): (RNAi) WBPaper00055135
- ufd-2 (Ubiquitin conjugation factor E4 ufd-2): (RNAi) WBPaper00033115
- skr-9 (Skp1-related protein): (RNAi) WBPaper00033115
- swan-1 (WD_REPEATS_REGION domain-containing protein): (RNAi) WBPaper00033115
- skr-8 (Skp1-related protein): (RNAi) WBPaper00033115
- csn-1 (COP9 signalosome complex subunit 1): (RNAi) WBPaper00033115
- atp-5 (ATP synthase subunit d, mitochondrial): (RNAi) WBPaper00050850
- fsn-1 (F-box/SPRY domain-containing protein 1): (RNAi) WBPaper00033115
- skr-1 (Skp1-related protein): (RNAi) WBPaper00033115
- fbxl-1 (F-box/LRR-repeat protein fbxl-1): (RNAi) WBPaper00033115

Identifier: WBPhenotype:0001936
Parent terms: is a protein aggregation induced paralysis
